RPLP0
Homo sapiens, Harmonizome dataset Hub Proteins Protein-Protein Interactions

ribosomal protein, large, P0. Ribosomes, the organelles that catalyze protein synthesis, consist of a small 40S subunit and a large 60S subunit. Together these subunits are composed of 4 RNA species and approximately 80 structurally distinct proteins. This gene encodes a ribosomal protein that is a component of the 60S subunit. The protein, which is the functional equivalent of the E. coli L10 ribosomal protein, belongs to the L10P family of ribosomal proteins. It is a neutral phosphoprotein with a C-terminal end that is nearly identical to the C-terminal ends of the acidic ribosomal phosphoproteins P1 and P2. The P0 protein can interact with P1 and P2 to form a pentameric complex consisting of P1 and P2 dimers, and a P0 monomer. The protein is located in the cytoplasm. Transcript variants derived from alternative splicing exist; they encode the same protein. As is typical for genes encoding ribosomal proteins, there are multiple processed pseudogenes of this gene dispersed through the genome. [provided by RefSeq, Jul 2008] (NCBI Entrez Gene Database, 6175)

Link: http://www.ncbi.nlm.nih.gov/gene/6175
Set type: hub protein
Association: protein-hub protein associations from aggregated protein-protein interaction data
Measurement: association by data aggregation

Genes (121):
AATF, ABCC8, ACSL5, ADIPOQ, APEX2, APOBEC3G, AQP9, ARF4, ARFIP2, ARPC1A, ARRB1, ATG9A, BTAF1, CCL1, CCR4, CD226, CD40LG, CNOT3, COQ4, CORD1, COX15, CPA2, CSE1L, CTDSP1, CTR9,
CYLD, CYP19A1, CYTH1, DHX15, DKC1, DNAJC21, ECM1, ENO2, ESF1, EXOSC5, FA2H, GAR1, GCN1, GID4, GPT2, GTPBP4, HEATR1, ICE2, IL2RG, JAG2, KAT2A, KCNH2, KCNJ4, KDELR1, KIN,
KRI1, KRR1, LSG1, LSM3, MBD5, MCHR1, MCM5, MORF4, MORF4L1, MSH3, MSMO1, MTREX, NAA10, NHP2, NIP7, NMD3, NSMCE3, NTHL1, NUP188, ORC1, OXA1L, PDCD11, PEBP1, PHB2, PIM1,
PIN4, PITX2, POLR1H, PUM3, PUS1, PWP1, PWP2, RAD21, RAI1, RPA2, RPGRIP1, RPH3AL, RPL18A, RPL23A, RRS1, RUVBL2, SAE1, SCARF2, SETD2, SFR1, SIRT2, SKIC3, SLA, SLC1A2, SLC25A6,
SMARCC1, SMC3, SPTLC2, SRFBP1, SURF4, SYS1, TAF1, TAF12, TCIRG1, TEAD2, TRAPPC2, TRAPPC3, TRMT61A, UGP2, USP6, UTP6, VTA1, WDR12, WDR46, WDR5, WIPI1
